microRNA set: Pathways Regulating Hippo Signaling
Species: Homo sapiens
Database: miEAA, miRPathDB WikiPathways mature

microRNAs (42):
hsa-miR-145-3p, hsa-miR-133a-5p, hsa-miR-125a-5p, hsa-miR-494-3p, hsa-miR-195-5p, hsa-miR-150-3p, hsa-miR-145-5p, hsa-miR-206, hsa-miR-155-5p, hsa-miR-146a-5p, hsa-miR-22-3p, hsa-miR-204-5p, hsa-miR-9-5p, hsa-miR-146b-5p, hsa-miR-875-5p, hsa-miR-34a-5p, hsa-miR-34a-3p, hsa-miR-101-3p, hsa-miR-4761-5p, hsa-miR-224-5p, hsa-miR-200c-3p, hsa-miR-497-5p, hsa-miR-5687, hsa-miR-199a-3p, hsa-miR-133a-3p,
hsa-miR-296-5p, hsa-miR-133b, hsa-miR-1-5p, hsa-miR-371a-3p, hsa-miR-574-3p, hsa-miR-218-5p, hsa-miR-4511, hsa-miR-323a-3p, hsa-miR-203a-3p, hsa-miR-138-5p, hsa-miR-885-5p, hsa-miR-219b-5p, hsa-miR-26a-1-3p, hsa-miR-200a-3p, hsa-miR-200b-3p, hsa-miR-34c-5p, hsa-miR-141-3p
